Disease: childhood kidney cell carcinoma
Species: Homo sapiens
Database: Rat Genome Database disease ontology annotations
Identifier: DOID:4454
Synonyms: pediatric renal cell carcinoma
Parent terms: is a renal cell carcinoma
Evidence codes: IAGP association of genotype and phenotype

Genes annotated directly (1):
- DICER1 (dicer 1, ribonuclease III): IAGP from ClinVar PMID:25741868
